Organism: Danio rerio
Source: ZFIN single-gene phenotypes, by affected structure or process
Aspect: zebrafish anatomy

Genes whose perturbation gives this phenotype (2):
- gbx2 (gastrulation brain homeobox 2): (absent) WT + MO1-gbx2 ZDB-PUB-180523-6
- tfec (transcription factor EC): (decreased amount) tfec<ba6/ba6> ZDB-PUB-210114-18; (absent) tfec<ba6/ba6> ZDB-PUB-210114-18; (absent) tfec<ba6/ba6> ZDB-PUB-181005-7

Phenotype: iridoblast
A non-terminally differentiated cell that originates from the neural crest and differentiates into an iridophore.
Identifier: ZFA:0005328
Parent terms: is a anatomical entity; is a cell
